Chronic Experimental Pancreatitis
Homo sapiens, Rat Genome Database disease ontology annotations

Prolonged inflammation of the pancreas induced experimentally in laboratory animals.

Identifier: DOID:9005729
Parent terms: is a chronic pancreatitis; is a Experimental Pancreatitis
Evidence codes: IDA direct assay; ISO sequence orthology

Genes annotated directly (8):
- NQO1 (NAD(P)H quinone dehydrogenase 1): treatment, ISO PMID:22359633
- CBS (cystathionine beta-synthase): ISO PMID:27778022
- TGFB1 (transforming growth factor beta 1): ISO PMID:26645248
- GLI1 (GLI family zinc finger 1): ISO PMID:24782623
- PTCH1 (patched 1): ISO PMID:24782623
- IL1B (interleukin 1 beta): IDA PMID:22173919
- SPINK1 (serine peptidase inhibitor Kazal type 1): ISO PMID:12123090 | treatment, ISO PMID:19904222; ISO PMID:22173919
- SMO (smoothened, frizzled class receptor): ISO PMID:24782623
